GO term: platelet-derived growth factor receptor activity
Species: Mus musculus
Database: Gene Ontology annotations
Description: Combining with platelet-derived growth factor receptor ligand and transmitting the signal across the plasma membrane to initiate a change in cell activity.
Identifier: GO:0005017
Synonyms: PDGF receptor activity; PDGF-activated receptor activity; PDGFR activity; platelet-derived growth factor-activated receptor activity
Parent terms: is a transmembrane receptor protein tyrosine kinase activity
Child terms with annotated genes: platelet-derived growth factor alpha-receptor activity (1); platelet-derived growth factor beta-receptor activity (1)
Aspect: molecular function
Evidence codes: IDA direct assay; IEA electronic annotation; ISO sequence orthology

Genes annotated directly (2):
- Pdgfrb (platelet derived growth factor receptor, beta polypeptide): enables, IDA PMID:26437238; ISO; IEA
- Pdgfrl (platelet-derived growth factor receptor-like): enables, IEA

Further genes annotated to more specific terms (1):
Pdgfra
